Organism: Homo sapiens
Source: Enrichr library Transcription Factor PPIs
Set type: proteins that physically interact with the named protein or belong to its complex

Genes (55):
- IKZF3 (IKAROS family zinc finger 3)
- MYT1L (myelin transcription factor 1 like)
- CRY1 (cryptochrome circadian regulator 1)
- HCFC1 (host cell factor C1)
- SIN3A (SIN3 transcription regulator family member A)
- SMARCE1 (SWI/SNF related BAF chromatin remodeling complex subunit E1)
- SUMO2 (small ubiquitin like modifier 2)
- KDM5A (lysine demethylase 5A)
- MXI1 (MAX interactor 1, dimerization protein)
- PPP1CC (protein phosphatase 1 catalytic subunit gamma)
- RFX5 (regulatory factor X5)
- MAEL (maelstrom spermatogenic transposon silencer)
- ESR1 (estrogen receptor 1)
- MECP2 (methyl-CpG binding protein 2)
- RNF220 (ring finger protein 220)
- CIITA (class II major histocompatibility complex transactivator)
- SUDS3 (SIN3A corepressor complex component SDS3)
- REST (RE1 silencing transcription factor)
- HDAC2 (histone deacetylase 2)
- COPS2 (COP9 signalosome subunit 2)
- MORF4L1 (mortality factor 4 like 1)
- MXD1 (MAX dimerization protein 1)
- NR1D2 (nuclear receptor subfamily 1 group D member 2)
- AR (androgen receptor)
- RBL2 (RB transcriptional corepressor like 2)
- UBC (ubiquitin C)
- MNT (MAX network transcriptional repressor)
- SETDB1 (SET domain bifurcated histone lysine methyltransferase 1)
- HDAC1 (histone deacetylase 1)
- ARID4A (AT-rich interaction domain 4A)
- SAP25 (Sin3A associated protein 25)
- SAP30 (Sin3A associated protein 30)
- HDAC9 (histone deacetylase 9)
- SMARCA4 (SWI/SNF related BAF chromatin remodeling complex subunit ATPase 4)
- TFAP4 (transcription factor AP-4)
- E2F6 (E2F transcription factor 6)
- ZBTB16 (zinc finger and BTB domain containing 16)
- FOXK1 (forkhead box K1)
- MORF4L2 (mortality factor 4 like 2)
- PBX1 (PBX homeobox 1)
- IKZF2 (IKAROS family zinc finger 2)
- CBFA2T3 (CBFA2/RUNX1 partner transcriptional co-repressor 3)
- SMARCA2 (SWI/SNF related BAF chromatin remodeling complex subunit ATPase 2)
- IFRD1 (interferon related developmental regulator 1)
- TP53 (tumor protein p53)
- MAD1L1 (mitotic arrest deficient 1 like 1)
- IKZF4 (IKAROS family zinc finger 4)
- PHF12 (PHD finger protein 12)
- SMN1 (survival of motor neuron 1, telomeric)
- ZBTB4 (zinc finger and BTB domain containing 4)
- E2F4 (E2F transcription factor 4)
- SMARCB1 (SWI/SNF related BAF chromatin remodeling complex subunit B1)
- MYT1 (myelin transcription factor 1)
- NSD2 (nuclear receptor binding SET domain protein 2)
- KLF16 (KLF transcription factor 16)

Gene set: SIN3B
